Organism: Xenopus laevis
Source: Gene Ontology annotations
Aspect: molecular function
Evidence codes: IEA electronic annotation

Genes annotated directly: enables, IEA (4):
eprs1.S ears2.L eprs1.L ears2.S

GO term: glutamate-tRNA ligase activity
Catalysis of the reaction: ATP + L-glutamate + tRNA(Glu) = AMP + diphosphate + L-glutamyl-tRNA(Glu).
Identifier: GO:0004818
Synonyms: glutamyl-tRNA synthetase activity
Parent terms: is a aminoacyl-tRNA ligase activity
